Organism: Schizosaccharomyces pombe
Source: PomBase single-locus phenotype annotations

Genes whose perturbation gives this phenotype (18):
- anc1 (ATP:ADP antiporter Anc1): anc1delta (deletion, cell growth assay) PMID:20621843
- atp1 (F1F0 ATP synthase subunit alpha): atp1delta (deletion, cell growth assay) PMID:20621843
- atp2 (F1F0 ATP synthase subunit beta): atp2delta (deletion, cell growth assay) PMID:20621843
- atp3 (F1-ATPase gamma subunit atp3): atp3delta (deletion, cell growth assay) PMID:20621843
- coq3 (hexaprenyldihydroxybenzoate methyltransferase Coq3): coq3delta (deletion, cell growth assay) PMID:24911838
- coq4 (ubiquinone biosynthesis protein Coq4): coq4delta (deletion, cell growth assay) PMID:24911838
- coq5 (C-methytransferase): coq5delta (deletion, cell growth assay) PMID:24911838
- coq6 (monooxygenase Coq6): coq6delta (deletion, cell growth assay) PMID:24911838
- coq7 (ubiquinone biosynthesis protein Coq7): coq7delta (deletion, cell growth assay) PMID:24911838
- coq8 (protein kinase COQ8): coq8delta (deletion, cell growth assay) PMID:24911838
- coq9 (ubiquinone biosynthesis protein Coq9): coq9delta (deletion, cell growth assay) PMID:24911838
- ctr4 (Cu(2+) transporter complex subunit Ctr4): ctr4delta (deletion, cell growth assay) PMID:11274192
- ctr5 (Cu transporter complex subunit Ctr5): ctr5delta (deletion, cell growth assay) PMID:11274192
- dlp1 (decaprenyl diphosphate synthase subunit 2 Dlp1): dlp1delta (deletion, cell growth assay) PMID:24911838
- dps1 (decaprenyl diphosphate synthase subunit Dps1): dps1delta (deletion, cell growth assay) PMID:24911838
- oxa102 (translocase Oxa101): oxa102delta (deletion, cell growth assay) PMID:10712694
- pos5 (NADH kinase Pos5): pos5delta (deletion, cell growth assay) PMID:41926382
- ppt1 (para-hydroxybenzoate--polyprenyltransferase Ppt1): ppt1delta (deletion, cell growth assay) PMID:24911838

Phenotype: abolished cell population growth on glycerol/ethanol carbon source
A vegetative cell population growth phenotype in which a cell population does not grow in a medium containing glycerol and ethanol as the carbon sources.
Identifier: FYPO:0003690
Synonyms: abolished vegetative cell population growth on glycerol/ethanol carbon source; cell population growth on glycerol/ethanol carbon source abolished
Parent terms: is a decreased cell population growth on glycerol/ethanol carbon source; is a abolished vegetative cell population growth
